Organism: Rattus norvegicus
Source: Rat Genome Database disease ontology annotations
Evidence codes: ISO sequence orthology

Genes annotated directly (3):
- Lamb1 (laminin subunit beta 1): ISO from ClinVar PMID:16199547
- Mnt (MAX network transcriptional repressor): ISO from CTD PMID:15028671
- Dcx (doublecortin): ISO from CTD; ISO from ClinVar PMID:10369164; ISO PMID:11071144; 2 more

Disease: Classical Lissencephalies and Subcortical Band Heterotopias
Disorders comprising a spectrum of brain malformations representing the paradigm of a diffuse neuronal migration disorder. They result in cognitive impairment; SEIZURES; and HYPOTONIA or spasticity. Mutations of two genes, LIS1, the gene for the non-catalytic subunit of PLATELET-ACTIVATING FACTOR ACETYLHYDROLASE IB; and DCX or XLIS, the gene for doublecortin, have been identified as the most common causes of disorders in this spectrum. Additional variants of classical (Type I) lissencephaly have been linked to RELN, the gene for reelin, and ARX, the gene for aristaless related homeobox protein. (From Leventer, R.J., et al, Mol Med Today. 2000 Jul;6(7):277-84 and Barkovich, A.J., et al, Neurology. 2005 Dec 27;65(12):1873-87.)
Identifier: DOID:9008500
Synonyms: agyria pachygyria band spectrum; classical lissencephalies; Classical Lissencephaly; Classical Lissencephaly Syndrome; Classic Lissencephaly; Heterotopias, Subcortical Laminar
Parent terms: is a lissencephaly; is a X-Linked Intellectual Developmental Disorders
